# carbamazepine pharmacokinetics pathway

Organism: Rattus norvegicus
Source: Rat Genome Database Pathway Ontology annotations
Evidence codes: ISO sequence orthology

The pathway of processing - absorption, distribution, metabolism or elimination - of carbamazepine. Genetic variations can result in changes in the availability of the drug.

Genes annotated directly: ISO from SMPDB (6):
Cyp2b3 Cyp2c6 Cyp3a9 Ephx1 Cyp2c79 Cyp3a2

Identifier: PW:0002464
Parent terms: is a carbamazepine drug pathway
